Organism: Homo sapiens
Source: Harmonizome dataset CCLE Cell Line Gene CNV Profiles
Set type: cell line
Association: gene-cell line associations by copy number variation of gene across cell lines
Measurement: copy number variation by microarray

High copy number (388):
HS2ST1, UPRT, FOXP1, VWF, PHF21B, FBXL22, USP3-AS1, USP3, HERC1, RPS5, LINC01060, LARGE1, LOC100505978, RIC8B, RFX4, LOC100287944, PHLDA1, AQP7P1, SCAPER, NAP1L1, FGF7P6, PTGER4P2-CDK2AP2P2, FAM27B, ARHGAP8, GLIPR1,
KRR1, FAM66C, LOC642236, ANKRD20A1, LOC100132352, FAM74A4, PRR5-ARHGAP8, PGM5P2, FOXD4L6, ZNG1F, LOC440896, ANKRD20A4P, FAM27C, LEMD2, MLN, LINC01016, IP6K3, BAK1, GGNBP1, LINC00336, ZBTB9, PHF1, CUTA, MIR5004, SYNGAP1,
LOC100294145, HLA-DPB2, HLA-DOA, HLA-DPA1, HLA-DPB1, UQCC2, KIFC1, LOC285847, CLPSL2, ARMC12, MIR5690, LHFPL5, ETV7, HCG9, HLA-DMA, BRD2, HLA-DMB, HCG23, BTNL2, HLA-DRA, TAPBP, B3GALT4, WDR46, ZBTB22, PFDN6,
RGL2, RPS18, DAXX, SRPK1, TRIM15, TRIM10, TRIM40, RBM24, SLC26A8, TRIM26, BRPF3, HLA-L, PXT1, KCTD20, PNPLA1, HLA-DQB2, TRIM31, HLA-DQA2, MAPK13, MAPK14, ODF4, PPP1R11, RNF39, POLR1H, PSMB8-AS1,
PSMB8, TAP2, HLA-C, PSMB9, TAP1, WHAMMP1, HLA-J, ITPR3, POLR1HASP, COL11A2, RXRB, MIR219A1, RING1, SLC39A7, VPS52, HSD17B8, HCG25, FANCE, RPL10A, HCG17, HCG18, BNIP5, STK38, MUC21, MUC22,
CAP2, HLA-DOB, OR10C1, TSBP1, OR2H1, MAS1L, TULP1, OR12D2, OR11A1, MIR4639, MYLIP, OR12D3, TEAD3, TCP11, TRIM39, TRIM39-RPP21, DEF6, FAM8A1, SRSF3, MIR3925, ABT1, PPARD, RPP21, MUCL3, KDM1B,
CDSN, PSORS1C2, C6orf15, HCG27, PSORS1C1, TCF19, POU5F1, PSORS1C3, MIR548A1, HDGFL1, CCHCR1, SCAND3, SNRPC, ZFP57, MOG, GABBR1, HLA-F, UBD, HLA-F-AS1, IFITM4P, LINC01015, SNORD32B, OR2H2, HLA-G, LOC554223,
HCG4, BTN3A1, TAF11, BTN2A2, BTN3A2, H2AC6, H2BC4, ZNF76, AGER, GPSM3, PBX2, RNF5, HFE, AGPAT1, OR5V1, H2AC4, H1-6, H4C3, NOTCH4, H3C2, H4C2, HMGN4, FOXD4L5, H2BC3, H3C3,
SCUBE3, NUP153, TRIM38, H1-1, CDKN1A, EGFL8, ZNF322, GMPR, MIR511, H1-2, MIR4640, DDR1, GTF2H4, SFTA2, VARS2, MIR1275, PRSS16, TPMT, NHLRC1, MIR3143, H2BC11, H2BC12, H2AC12, H4C9, LOC100270746,
H2AC11, CD24, PRL, HLA-B, GPX5, OR2B3, OR2J3, TRIM27, ADGRV1, LOC401242, PPT2, PRRT1, FKBPL, PPT2-EGFL8, LOC100507547, OR2W1, LOC100129636, ZNF311, DTNBP1, GRM4, SPDEF, ILRUN, H4C1, H3C1, H3C8,
H2BC10, H4C8, H4C7, H4C6, H2BC9, H3C7, RNF144B, H3C6, H1-3, H2BC8, H2AC8, HLA-A, HCG11, LOC285819, BTN1A1, BTN2A1, TBC1D22B, BTN2A3P, CCDC167, CMTR1, RAB44, MDC1, TUBB, MAGI2, ARHGAP11A,
ANKS1A, LINC00240, H1-4, H2BC5, HCG22, OR14J1, ZSCAN23, GPX6, ATXN1, PACSIN1, RPS10, SMIM29, HMGA1, BLTP3A, ID4, NBAT1, H2BC6, H4C4, H2BC7, H2AC7, H4C5, H3C4, CNTNAP3, PPP1R18, NRM,
FOXD4L3, PIM1, RNF8, HLA-E, H2AC2P, H2BC1, H2AC1, MIR4462, SLC17A4, SLC17A1, SLC17A2, PPIL1, C6orf89, PI16, CPNE5, MICA, MBOAT1, SOX4, CYP21A2, TNXA, CYP21A1P, C4B_2, C4A, C4B, DXO,
WHR1, SKIC2, MIR1236, GUSBP2, NELFE, NKAPL, ZKSCAN4, ZSCAN26, TOB2P1, ZSCAN9, POM121L2, ZSCAN12, PGBD1, OR2J2, VN1R10P, BTN3A3, ZNF391, ZNF204P, RPS10-NUDT3, NUDT3, LTA, DEK, GNL1, ABCF1, PPP1R10,
MIR877, PRR3, DHX16, C6orf136, FKBP5, ATAT1, MRPS18B, SLC17A3, MTCH1, HCP5, ATP6V1G2-DDX39B, DDX39B, MCCD1, SNORD117, MDGA1, TMEM217, IER3, FLOT1, CLPS, GLO1, GMNN, HSPA1B, NEU1, SNHG32, SNORD48,
SNORD52, CFB, SLC44A4, HSPA1A, ZBTB12, C2, EHMT2, C6orf62, HSPA1L, LSM2, ZKSCAN3, ZSCAN31, ZNG1E

Low copy number (324):
LINC00343 COL18A1 THRSP NDUFC2-KCTD14 NDUFC2 KRTAP1-3 RBM20 SH3PXD2A S100A9 DDX31 BARHL1 CRAMP1 UNC93A STMND1 IFTAP POLE4 SORCS3 KRTAP1-1 MIR4647 SLC35B2 NFKBIE HSP90AB1 TMEM151B SLC29A1 SPATS1
MIR4642 SCN9A FGD2 POLE MRPL14 TMEM63B DRC5 PGK2 CRISP3 CRISP2 CDC5L C6orf141 GLYATL3 RHAG FBXO9 SLC25A27 TDRD6 ENPP4 ANKRD66 PLA2G7 ENPP5 CACNA1B GSTA3 GRIK4 UMODL1
SYNE1 TSPEAR TFAP2D MMUT MIR133B IL17F IL17A MIR206 MCM3 PAQR8 EFHC1 GSTA7P LOC730101 EIF2D CAPN11 XKR5 LINC03040 BNC2 GFRAL VEGFA MAD2L1BP GTPBP2 RSPH9 MRPS18A IL36R
HCRTR2 CRISP1 DEFB113 DEFB110 DEFB112 DEFB133 DEFB114 AARS2 CENPQ GSTA4 ADGRF5 CILK1 GCM1 MEP1A GSTA5 ADGRF4 TFAP2B DNPH1 TTBK1 ZNF318 SLC22A7 CRIP3 DLK2 LRRC73 TJAP1
POLR1C YIPF3 XPO5 POLH MIR5685 ELOVL5 RPS16P5 KIF3C RAB10 ABCA13 ADGRF1 CYP39A1 OPN5 ADGRF2P KLHL31 TRAM2 SCARA5 TBCC PTK7 SRF ATP6V0CP3 BICRAL PEX39 RPL7L1 PEX6
CNPY3 RRP36 GNMT MRPL2 MEA1 PPP2R5D KLHDC3 PTCRA CUL7 KLC4 SACK1B DTNB MIR1301 RAB23 BAG2 LINC01512 MIR586 RUNX2 TNFRSF21 PRKX LRRC1 GUSBP4 CUL9 BEND6 TMEM14A
UBR2 PRPH2 DNAJC27 ASXL2 POMC COL21A1 KIAA1586 ZNF451 PTCHD4 TINAG BMP5 ADAMTS14 PKHD1 GSTA1 ABCC10 EFR3B DNMT3A KRTAP2-1 MLIP-IT1 RCAN2 SNORA7B MBD4 IFT122 GSTA2 DNAJC27-AS1
DST CD2AP CLCN4 HMGCLL1 RPL32P3 CDH13 EFCAB12 LGSN PTP4A1 DIP2C SUPT3H TAFA1 PHF3 GCLC SLC2A13 NOB1 NQO1 MIR1538 HSF4 MATCAP1 FBXL8 NOL3 EXOC3L1 ELMO3 FBXL9P
E2F4 TMEM208 MIR328 SLC9A5 FHOD1 PLEKHG4 TPPP3 MIR548A2 EDC4 NRN1L ZNF222 ZNF223 SLC38A7 TMED6 PDF NIP7 COG8 VPS4A NFAT5 CA7 TERB1 DYNC1LI2 NAE1 KCTD19 LRRC36
RRAD CDH16 CES4A CIAO2B PDP2 TERF2 SLC12A4 DPEP3 CTRL LCAT PSMB10 B3GNT9 TRADD AGRP HSD11B2 ZDHHC1 C16orf86 ENKD1 THAP11 NUTF2 BEAN1 LINC00920 CDH5 GOT2 SNORA50A
SNORA46 CYB5B CES3 PHAF1 CBFB ESRP2 DPEP2 PSKH1 NFATC3 PARD6A ACD PLA2G15 RIPOR1 ATP6V0D1 GFOD2 CENPT GINS3 NDRG4 SETD6 CMTM3 CKLF-CMTM1 CKLF CMTM2 CMTM1 CMTM4
TK2 MIR1972-1 MIR1972-2 CCL22 PRSS54 CD109 EEF1A1 SLC17A5 MIR140 ARL2BP HAS3 CHTF8 SNTB2 SLC7A6 CARMIL2 DDX28 RANBP10 TSNAXIP1 ADGRG5 ADGRG1 CCDC102A DOK4 COQ9 POLR2C DDX19B
CCL17 CIAPIN1 SLC25A51P1 USB1 MMP15 ZNF319 MIR138-2 CFAP20 CSNK2A2 CFAP263 OOEP KHDC3L DDX43 CGAS MTO1 ADGRG3 RSPRY1 PSME3IP1 UTP4 SMPD3 SLC7A6OS SMG1P7 DUS2 CTCF

Set: COLO792
disease: malignant melanoma (Cell Line Ontology, CLO_0002560)
